infantile myofibromatosis
Rattus norvegicus, Alliance of Genome Resources disease annotations

A connective tissue benign neoplasm that is characterized by the development of benign tumors in the skin, striated muscles, bones, and in exceptional cases, visceral organs.

Identifier: DOID:0080109
Synonyms: CGF; congenital generalized fibromatosis; juvenile myofibromatosis
Parent terms: is a connective tissue benign neoplasm; is a Myofibromatosis
Child terms with annotated genes: infantile myofibromatosis 1 (1); infantile myofibromatosis 2 (1)
Evidence codes: IEA electronic annotation

Associated genes (1):
- Pdgfrb (platelet derived growth factor receptor beta): implicated via orthology, IEA based on Pdgfrb (Mmu)

Further genes annotated to more specific terms (1):
Notch3
